GRM3-AS1
Homo sapiens, Enrichr library lncHUB lncRNA Co-Expression

Set type: genes whose expression correlates most with the named gene across public RNA-seq samples
Resource: https://amp.pharm.mssm.edu/lnchub/

Genes (100):
ABCA2, AK5, ANKS1B, APBB1, ATP6V1G2, B3GAT1, BRSK1, BSN, CACNG8, CAMK2A, CAMKV, CELF5, CHN1, CNP, CNTN2, CNTNAP4, CREG2, CYP46A1, DIRAS2, DLG2, DLG4, DNAJC6, ELMOD1, ERC2, ERMN,
FBXL16, GNAO1, GPR62, GRIN1, GRIN2B, GRM3, HPCAL4, HTR2A, HTR5A, JPH3, KCNA2, KCNJ9, KIAA0513, KIF1A, KIF5A, KIF5C, KLHL32, LMTK1, MAG, MAP1A, MAP6D1, MBP, MOBP, MOG, MTURN,
MYT1L, NAPB, NCDN, NEUROD6, NKAIN2, NRGN, OPALIN, OTUD7A, PACSIN1, PEX5L, PHF24, PHYHIP, PLP1, PNMA8C, PPP2R2B, PRKCG, PRR18, PRRT2, PTPN5, RAB3A, RAB6B, RAPGEF4, RBFOX1, RTN1, SCN2A,
SCN2B, SEC14L5, SEPTIN4, SH3GL2, SH3GL3, SLC12A5, SLC17A7, SLC1A2, SLC4A10, SLC6A7, SMIM43, SNAP25, SNAP91, SNCB, STMN4, STX1B, SULT4A1, SYN1, SYN2, SYT16, TMEM151B, TMEM235, TMOD2, TPPP, VSNL1
